Organism: Danio rerio
Source: Alliance of Genome Resources disease annotations
Evidence codes: IEA electronic annotation

Associated genes (1):
- kcnj5 (potassium inwardly rectifying channel subfamily J member 5): implicated via orthology, IEA based on KCNJ5 (Hsa)

Disease: familial hyperaldosteronism III
A familial hyperaldosteronism characterized by hypertension secondary to massive adrenal mineralocorticoid production that has material basis in heterozygous mutation in the KCNJ5 gene on chromosome 11q24.
Identifier: DOID:0061248
Synonyms: familial hyperaldosteronism type 3; Familial Hyperaldosteronism, Type III; FH3; FH III; HALD3
Parent terms: is a autosomal dominant disease; is a familial hyperaldosteronism
